Organism: Homo sapiens
Source: Enrichr library Rummagene transcription factors
Set type: gene sets mined from supplementary tables of open-access papers
Resource: https://rummagene.com/

Genes (125):
ICMT, EIF3E, TNFRSF1A, MRPS27, MAGEA2, RBM18, THUMPD2, NIPA2, PLA2G4A, MIB1, SLC5A10, EXO1, GSDMA, MT1X, CHRNA10, LDHB, H2AC8, ZFYVE19, CPS1, RAB19, ODR4, NUP54, PTH2R, UACA, KLHL2,
OR2A1, MAGEA10, MEF2D, MARVELD3, ARHGEF19, PMCHL1, ZFPL1, TUBB3, ATAD2, OR2A42, CAVIN3, RAC3, BASP1, HDHD5, TRIM3, MAGEA12, PSMB8, ALG8, OR5W2, VGLL3, ADGRL1, HOXA1, PUM1, SMARCAD1, SS18L1,
PGM1, MALL, MAGEA8, CERT1, IRF4, RPS4X, TLE4, SPSB3, PMCH, GABRR3, ABCA13, ATF6B, SLC16A14, MAGEA3, ACTN3, C2CD2, MT2A, APOL2, INIP, MYCBPAP, SGCE, OR51B4, ARL5B, DEPTOR, EBF1,
BMP4, BCAS2, PTPRN2, PTPN3, MAGEA4, TCEA3, PHF6, MAGEA6, H2AC4, FA2H, BCL10, TBC1D14, IL3RA, GNAS, DMKN, MAGEA2B, MAGEA1, HMGN5, EIF1B, ADORA2B, AP2A2, SSBP1, NUDCD1, LMO2, NEIL2,
SH3YL1, BCKDK, SIRPD, CYBA, APOL3, SCAMP4, KCNK3, SAFB, HTR1A, ABR, MAGEA11, F13A1, APOL4, GKN2, PMCHL2, TFRC, FOXA1, MAGEA9, NME4, APOL1, ZNF536, KCNJ5, MAGEA9B, SEZ6L2, DCTN3

Gene list: PMC3644282-1471-2164-14-110-S3.xls-Contextual Gene Set Ref Can-ZNF205 ZNF205
Study: PMC3644282
